Organism: Canis lupus familiaris
Source: Gene Ontology annotations
Aspect: cellular component
Evidence codes: IEA electronic annotation

Genes annotated directly (1):
- SNAP25 (synaptosome associated protein 25): part of, IEA

GO term: synaptobrevin 2-SNAP-25-syntaxin-1a-complexin I complex
A SNARE complex that contains synaptobrevin 2 (VAMP2), SNAP-25, syntaxin 1a, and complexin I (or orthologs thereof).
Identifier: GO:0070032
Parent terms: is a SNARE complex
